Gene set: Wiskott Aldrich syndrome
Species: Homo sapiens
Database: Enrichr library Rare Diseases AutoRIF Gene Lists
Set type: genes associated with a disease
Resource: https://amp.pharm.mssm.edu/geneshot/

Genes (103):
ABI1, ABI2, ABO, ACTR2, ACTR3, ADA, APC, APCS, ARHGEF1, BAIAP2, BCR, BRK1, BTK, C3, CA2, CBL, CBLIF, CD19, CD2, CD28, CD34, CD4, CD40, CD44, CD5,
CDC42, CDK5, COIL, CRK, CRKL, CTTN, CXCL12, CXCR4, CYFIP1, DOCK8, EGF, EGFR, ENAH, EPS8, ERBB2, FAS, FNBP1, FNBP1L, FOXP3, FYN, GAL, GAN, GATA1, GFI1, GRB2,
HAX1, HCK, HGF, ICAM1, IL10, IQGAP1, JMY, LCK, MSC, MYC, MYH9, NCK1, NCKIPSD, PACSIN1, PAK1, PFN1, PIP, POLE, PRKCQ, PSTPIP1, PTK2, RAC1, RAC2, REN, RHO,
RHOA, RIOX2, SCT, SLA2, SNX9, SPN, SRA1, SRC, STAR, STAT3, SYK, TG, TLR4, TNF, TPM3, TPO, TRIP10, TYR, VASP, VAV1, VPS35, WASF1, WASF2, WASF3, WASL,
WHAMM, WIPF1, ZAP70
